Organism: Canis lupus familiaris
Source: Gene Ontology annotations
Aspect: molecular function
Evidence codes: IBA biological aspect of ancestor; IEA electronic annotation

Genes annotated directly (2):
- MAP2K4: enables, IEA
- MAP2K7: enables, IBA

GO term: JUN kinase kinase activity
Catalysis of the phosphorylation of tyrosine and threonine residues in a c-Jun NH2-terminal kinase (JNK), a member of a subgroup of mitogen-activated protein kinases (MAPKs), which signal in response to cytokines and exposure to environmental stress. JUN kinase kinase (JNKK) is a dual-specificity protein kinase kinase and requires activation by a serine/threonine kinase JUN kinase kinase kinase.
Identifier: GO:0008545
Synonyms: JNKK
Parent terms: is a MAP kinase kinase activity
